Fungal Sterol 24-C-methyltransferase (Fung erg6)
Therapeutic Target Database, literature-reported target

Gene: Fung erg6
Synonyms: erg6; SAM:SMT; S-adenosyl-L-methionine:sterol C-24 methyl transferase; S-adenosyl-L-methionine-C-24-delta-sterol-methyltransferase
Class: Methyltransferase
EC number: EC 2.1.1.-
Function: Catalyzes the methyl transfer from S-adenosyl-methionine to the C-24 of zymosterol to form fecosterol.

Drugs by highest clinical status
Investigative: 24-thiacycloartanol (inhibitor)
